VORINOSTAT
Homo sapiens, Probes & Drugs

Targets (30):
- BRD4 (bromodomain containing 4): biochemical pActivity 7.68; cellular pActivity 6.13
- CYP3A4 (cytochrome P450 family 3 subfamily A member 4): biochemical pActivity 4.92
- EGFR (epidermal growth factor receptor): biochemical pActivity 6.98
- GLI1 (GLI family zinc finger 1): biochemical pActivity 5.65
- HD1B: biochemical pActivity 7.54
- HDA106: biochemical pActivity 7.3
- HDAC1 (histone deacetylase 1): inhibitor; covalent; biochemical pActivity 8.89; cellular pActivity 7.36; drug target
- HDAC10 (histone deacetylase 10): inhibitor; biochemical pActivity 7.3; cellular pActivity 6.92
- HDAC11 (histone deacetylase 11): inhibitor; biochemical pActivity 7.44; cellular pActivity 6.43
- HDAC2 (histone deacetylase 2): inhibitor; covalent; biochemical pActivity 8.8; cellular pActivity 6.89
- HDAC3 (histone deacetylase 3): inhibitor; covalent; biochemical pActivity 8.3; cellular pActivity 7.3
- HDAC4 (histone deacetylase 4): inhibitor; biochemical pActivity 6.98; cellular pActivity 6.59
- HDAC5 (histone deacetylase 5): inhibitor; biochemical pActivity 6.98; cellular pActivity 6.59
- HDAC6 (histone deacetylase 6): inhibitor; covalent; biochemical pActivity 8.8; cellular pActivity 7.37
- HDAC7 (histone deacetylase 7): inhibitor; biochemical pActivity 6.98; cellular pActivity 6.59
- HDAC8 (histone deacetylase 8): inhibitor; biochemical pActivity 6.98; cellular pActivity 6.59
- HDAC9 (histone deacetylase 9): inhibitor; biochemical pActivity 7.19; cellular pActivity 4.8
- HDAH: biochemical pActivity 6.0
- KCNH2 (potassium voltage-gated channel subfamily H member 2): biochemical pActivity 6.49
- KDM4E (lysine demethylase 4E): biochemical pActivity 4.85
- LTA4H (leukotriene A4 hydrolase): biochemical pActivity 5.45
- NCOR1 (nuclear receptor corepressor 1): biochemical pActivity 7.96; cellular pActivity 7.29
- NCOR2 (nuclear receptor corepressor 2): biochemical pActivity 7.37; cellular pActivity 7.23
- NR0B1 (nuclear receptor subfamily 0 group B member 1): cellular pActivity 6.13
- NR1I2 (nuclear receptor subfamily 1 group I member 2): biochemical pActivity 4.6; cellular pActivity 4.45
- PAX8 (paired box 8): cellular pActivity 5.34
- PF3D7_0925700: cellular pActivity 7.0
- PLK1 (polo like kinase 1): biochemical pActivity 5.8
- RCOR3 (REST corepressor 3): biochemical pActivity 8.52
- TAT (tyrosine aminotransferase): cellular pActivity 5.64
